PMC1183194__F6
Homo sapiens, Harmonizome dataset PFOCR Pathway Figure Associations 2023

Pathway-analyses based on decreased (green) and increased (red) genes detected in fibrosarcoma cells after 24 h treatment with doxorubicin (Pathway Figure Optical Character Recognition, )

Study: PMC1183194
Link: https://pfocr.wikipathways.org/figures/PMC1183194__F6.html
Set type: pathway

Genes (12):
AR ARHGDIB CASP6 DAO DFFA FADD FAF1 JUN LMNB1 MAP2K4 MAP3K7 RB1
